hereditary spastic paraplegia
Homo sapiens, Harmonizome dataset DISEASES Curated Gene-Disease Association Evidence Scores

A paraplegia that is characterized by progressive stiffness and contraction (spasticity) in the lower limbs. (Human Disease Ontology, DOID_2476)

Set type: disease
Association: gene-disease associations by integrating evidence from manual literature curation
Measurement: association by literature curation

Genes (41):
C19orf12, SPG21, ATL1, TFG, CYP2U1, DDHD2, WASHC5, PLP1, BSCL2, MTRFR, VPS37A, ENTPD1, HSPD1, CYP7B1, B4GALNT1, SPG7, ERLIN2, FA2H, TECPR2, AP5Z1, KIF5A, GBA2, NIPA1, SPAST, RTN2,
KIF1A, REEP2, REEP1, ZFYVE26, NTRK1, SPG11, NT5C2, GJC2, AMPD2, SLC33A1, DDHD1, ARL6IP1, SPART, ZFYVE27, PNPLA6, L1CAM
